GO term: dUTP catabolic process
Species: Candida albicans SC5314
Database: Gene Ontology annotations
Description: The chemical reactions and pathways resulting in the breakdown of dUTP, deoxyuridine (5'-)triphosphate.
Identifier: GO:0046081
Synonyms: dUTP breakdown; dUTP catabolism; dUTP degradation
Parent terms: is a deoxyribonucleoside triphosphate catabolic process; is a pyrimidine deoxyribonucleoside triphosphate catabolic process; is a pyrimidine deoxyribonucleotide catabolic process; is a dUTP metabolic process
Aspect: biological process
Evidence codes: IBA biological aspect of ancestor

Genes annotated directly (1):
- DUT1 (bifunctional dITP/dUTP diphosphatase): involved in, IBA
